GO term: venous endothelial cell differentiation
Species: Macaca mulatta
Database: Gene Ontology annotations
Description: The process in which a relatively unspecialized endothelial cell acquires specialized features of a venous endothelial cell, a thin flattened cell that lines the inside surfaces of veins.
Identifier: GO:0060843
Parent terms: is a blood vessel endothelial cell differentiation
Aspect: biological process
Evidence codes: IEA electronic annotation

Genes annotated directly (1):
- NOTCH1 (notch receptor 1): involved in, IEA
